# thiol oxidase activity

Organism: Arabidopsis thaliana
Source: Gene Ontology annotations
Aspect: molecular function
Evidence codes: IDA direct assay; IEA electronic annotation; ISS sequence or structural similarity; TAS traceable author statement

Catalysis of the reaction: 2 R'C(R)SH + O2 = R'C(R)S-S(R)CR' + 2 H2O2.

Genes annotated directly (5):
- Erv1 (Erv1/Alr family protein): enables, IDA PMID:14996837; IDA PMID:16893552; IEA
- ERO2 (endoplasmic reticulum oxidoreductins 2): enables, IEA; ISS
- QSOX2 (quiescin-sulfhydryl oxidase 2): enables, IEA
- ERO1 (endoplasmic reticulum oxidoreductins 1): enables, IEA; ISS
- QSOX1 (quiescin-sulfhydryl oxidase 1): enables, TAS PMID:17568770; IEA

Identifier: GO:0016972
Parent terms: is a disulfide oxidoreductase activity; is a oxidoreductase activity, acting on a sulfur group of donors, oxygen as acceptor
Child terms with annotated genes: flavin-dependent sulfhydryl oxidase activity (5)
